GO term: Golgi-associated vesicle membrane
Species: Xenopus tropicalis
Database: Gene Ontology annotations
Description: The lipid bilayer surrounding a vesicle associated with the Golgi apparatus.
Identifier: GO:0030660
Parent terms: is a cytoplasmic vesicle membrane; is a bounding membrane of organelle; part of Golgi-associated vesicle
Child terms with annotated genes: trans-Golgi network transport vesicle membrane (17); COPI-coated vesicle membrane (14)
Aspect: cellular component
Evidence codes: IBA biological aspect of ancestor

Genes annotated directly (3):
- sppl2a (signal peptide peptidase like 2A): is active in, IBA
- sppl2b (signal peptide peptidase like 2B): is active in, IBA
- sppl3 (signal peptide peptidase like 3): is active in, IBA

Further genes annotated to more specific terms (31):
clta, cltc, aftph, ap2b1, ap1g1, cltb, ap1s2, slc18a3, copb2, ap1b1, copz1, ap1m2, copa, cope, rassf10, cltcl1, ap1s3, tmed7, copb1, ap1m1, synrg, copg2, copg1, ap1s1, dipk2a,
kdelr3, kdelr1, copz2, ap1g2, kdelr2, arcn1
